Organism: Mus musculus
Source: Gene Ontology annotations
Aspect: molecular function
Evidence codes: IBA biological aspect of ancestor; IDA direct assay; IEA electronic annotation; ISO sequence orthology; TAS traceable author statement

Genes annotated directly (8):
- Wfikkn1 (WAP, FS, Ig, KU, and NTR-containing protein 1): enables, IBA; IEA; ISO
- Lrpap1 (low density lipoprotein receptor-related protein associated protein 1): enables, IEA; IBA; ISO
- a (nonagouti): enables, IDA PMID:7935841
- Agrp (agouti related neuropeptide): enables, IEA; ISO
- Angpt2 (angiopoietin 2): enables, TAS (has input Tie1) PMID:28179430
- Wfikkn2 (WAP, follistatin/kazal, immunoglobulin, kunitz and netrin domain containing 2): enables, IBA; IEA; ISO
- Dkk1 (dickkopf WNT signaling pathway inhibitor 1): enables, IBA; IEA; ISO
- Adh7 (alcohol dehydrogenase 7 (class IV), mu or sigma polypeptide): enables, ISO

Genes annotated directly: enables, IBA (5):
Dkk2, Dkk3, Dkk4, Dkkl1, Mtrnr2l7

Further genes annotated to more specific terms (4):
Igsf1, Il1rn, Ccl5, Fst

GO term: receptor antagonist activity
The activity of a gene product that interacts with a receptor to decrease the ability of the receptor agonist to bind and activate the receptor.
Identifier: GO:0048019
Parent terms: is a signaling receptor inhibitor activity
Child terms with annotated genes: interleukin-1 receptor antagonist activity (1); activin receptor antagonist activity (2); chemokine receptor antagonist activity (1)
